Organism: Homo sapiens
Source: Harmonizome dataset NURSA Protein Complexes
Set type: protein complex
Association: protein-protein complex associations by identification of protein in complex recovered using IP-MS
Measurement: protein complex by immuno-precipitation followed by mass spectrometry

Genes (187):
FLG2, IQGAP1, HNRNPK, MYH9, RET, CCAR1, TRIP13, YY2, MYL6, SEPTIN7, MDC1, RCN1, RPL8, TOP2A, PLOD3, GSTP1, HNRNPM, TRA2A, MATR3, RPL7A, RRM2, TUBB4B, RPS15A, DDB1, TBL3,
DDX3Y, HSPA6, HSPA1L, ZFP91, RFC1, RPS4X, HSPA8, PARP1, HDAC1, SMARCC2, DSP, RAVER1, ARF4, SAR1A, RCOR1, RPS3A, RPS8, CCAR2, TUBA1C, PUF60, MARS1, POLDIP3, MTCL1, TUBB3, TUBB,
RPS25, RPL18, EXOSC10, RFC4, YBX1, HSP90AA1, EIF4A2, RPL10A, EXOSC9, PBRM1, WDR36, PRDX1, EEF1A1, DDX52, TUBA4A, RAB1B, HSPA5, DIDO1, CRTC1, TUBB2A, NOP2, RARS1, NUMA1, SMARCE1, TUBA3E,
RPS18, TOP2B, TP53BP1, HSPA1A, TCOF1, NAT10, RFC2, RPL23, RPLP0, SPACA7, HSP90AB1, SEPTIN2, RUVBL1, EEF1A2, TARDBP, RPL7, NDRG1, SEPTIN10, HSPA1B, PCMT1, U2AF1, PWP2, H2BC3, H2AZ2, ACTB,
TUBB6, RACGAP1, VIM, FHL3, NIBAN2, RPL13, CDC5L, RPS16, C4A, FBXO10, POLR1E, RPL11, GTF2I, FLNA, EXOSC2, SFPQ, CCT8, MKI67, DDX5, HSPB1, CLTC, PCBP1, SNRNP200, KPNB1, WTAP,
EIF4A1, ARL1, PTBP1, POLR1A, DSG1, SEPTIN6, LYZ, THEMIS, RPS3, GTF2IRD1, RPL4, HECTD3, NUCLEOLIN, NAF1, RPL12, KARS1, HSPD1, RPL22, EXOSC6, RPLP2, RUVBL2, RBBP4, ANLN, RBM39, DCD,
HRNR, FLNB, UBAP2L, NES, ITIH2, TPR, GBE1, AHNAK, PRPF19, HSPA2, ACTG2, CCT3, EEF1G, MAD1L1, SERPINA12, RPS13, ACTL6A, COPZ1, RIF1, CNOT1, EPRS1, RFC5, LARS1, DYNC1H1, CCT4,
HCFC1, LMNA, HNRNPU, PCBP2, MYL12B, ACTG1, RFC3, NPM1, SRP9, UBQLN1, SEPTIN9, RPS14

Set: BL3431 (CRTC1)
